Organism: Xenopus tropicalis
Source: Alliance of Genome Resources disease annotations
Evidence codes: IEA electronic annotation

Associated genes (6):
- satb1 (SATB homeobox 1): implicated via orthology, IEA based on SATB1 (Hsa)
- fam20c (family with sequence similarity 20 member C): implicated via orthology, IEA based on FAM20C (Hsa)
- igf1r (insulin like growth factor 1 receptor): marker via orthology, IEA based on Igf1r (Rno)
- nr3c1 (nuclear receptor subfamily 3 group C member 1): marker via orthology, IEA based on Nr3c1 (Rno)
- igf1 (insulin like growth factor 1): marker via orthology, IEA based on Igf1 (Rno)
- ctbp1 (C-terminal binding protein 1): implicated via orthology, IEA based on CTBP1 (Hsa)

Further genes annotated to more specific terms (110):
- il1r1 (interleukin 1 receptor type 1 gene 1)
- LOC101732654 (protegrin-3-like)
- brf1 (BRF1 general transcription factor IIIB subunit)
- atp6v1b2 (ATPase, H+ transporting, lysosomal 56/58kDa, V1 subunit B2)
- amelx (amelogenin X-linked)
- dnm1l (dynamin 1-like)
- idh3g (isocitrate dehydrogenase (NAD(+)) 3 gamma)
- ltbp3 (latent transforming growth factor beta binding protein 3)
- nfkbia (NFKB inhibitor alpha)
- glra1 (glycine receptor alpha 1)
- mmp9.2 (matrix metallopeptidase 9 gene 2)
- slc17a7 (solute carrier family 17 (vesicular glutamate transporter), member 7)
- slc17a8 (solute carrier family 17 (vesicular glutamate transporter), member 8)
- ctsc (cathepsin C)
- optn (optineurin)
- tp63 (tumor protein p63)
- alb (albumin)
- lrp6 (LDL receptor related protein 6)
- mhc2-dab (major histocompatibility complex, class II, DA beta)
- pitx2 (paired like homeodomain 2)
- vps4b (vacuolar protein sorting 4 homolog B)
- sp6 (Sp6 transcription factor)
- grin2a (glutamate receptor, ionotropic, N-methyl D-aspartate 2A)
- slc13a2 (solute carrier family 13 member 2)
- clcn3 (chloride channel, voltage-sensitive 3)
- sack1h (scaffolding CK1 anchoring protein H)
- cdh1 (cadherin 1, type 1)
- il1b (interleukin 1 beta)
- ambn (ameloblastin)
- dlx3 (distal-less homeobox 3)
- tspear (thrombospondin-type laminin G domain and EAR repeats)
- flnb (filamin B)
- LOC100493548 (protein SSUH2 homolog)
- LOC100494223 (protein S100-B)
- tnfrsf1a (TNF receptor superfamily member 1A)
- enam (enamelin)
- cd86 (T-lymphocyte activation antigen CD86)
- bmp4 (bone morphogenetic protein 4)
- cftr (cystic fibrosis transmembrane conductance regulator)
- bmp2 (bone morphogenetic protein 2)
- rogdi (rogdi homolog)
- grin1 (glutamate ionotropic receptor NMDA type subunit 1)
- fam20a (family with sequence similarity 20 member A)
- htr2a (5-hydroxytryptamine (serotonin) receptor 2A, G protein-coupled)
- acp4 (acid phosphatase 4)
- wnt10a (Wnt family member 10A)
- ssuh2 (ssu-2 homolog)
- fgf10 (fibroblast growth factor 10)
- lonp1 (lon peptidase 1, mitochondrial)
- mmp13l (matrix metallopeptidase 13 (collagenase 3) like)
- hcn1 (hyperpolarization activated cyclic nucleotide gated potassium channel 1)
- fgfr3 (fibroblast growth factor receptor 3 (achondroplasia, thanatophoric dwarfism))
- LOC100491504 (chemokine-like receptor 1)
- glra3 (glycine receptor alpha 3)
- dkk1 (dickkopf WNT signaling pathway inhibitor 1)
- fam20a.2 (family with sequence similarity 20 member A gene 2)
- bcor (BCL6 corepressor)
- polr3gl (polymerase (RNA) III (DNA directed) polypeptide G (32kD)-like)
- wnt10b (Wnt family member 10B)
- wdr72 (WD repeat domain 72)
- glra2 (glycine receptor alpha 2)
- slc24a4 (solute carrier family 24 member 4)
- grin2d (glutamate receptor, ionotropic, N-methyl D-aspartate 2D)
- chsy1 (chondroitin sulfate synthase 1)
- ptbp1 (polypyrimidine tract binding protein 1)
- pax9 (paired box 9)
- fgfr2 (fibroblast growth factor receptor 2)
- evc (EvC ciliary complex subunit 1)
- hcn4 (hyperpolarization activated cyclic nucleotide gated potassium channel 4)
- ikbkg (inhibitor of nuclear factor kappa B kinase subunit gamma)
- gja1 (gap junction protein alpha 1)
- ifng (interferon gamma)
- mfn1 (mitofusin 1)
- slc10a7 (solute carrier family 10 member 7)
- ctnnd1 (catenin delta 1)
- gpr68 (G protein-coupled receptor 68)
- polr3a (polymerase (RNA) III (DNA directed) polypeptide A, 155kDa)
- slc13a5 (solute carrier family 13 member 5)
- LOC116412268 (C3a anaphylatoxin chemotactic receptor-like)
- traf6 (TNF receptor associated factor 6)
- LOC101733637 (ovarian cancer G-protein coupled receptor 1)
- itgb6 (integrin subunit beta 6)
- nhs (NHS actin remodeling regulator)
- cdh3 (cadherin 3)
- pth1r (parathyroid hormone 1 receptor)
- LOC105946938 (interleukin-1 beta-like)
- glrb (glycine receptor beta)
- cnnm4 (cyclin and CBS domain divalent metal cation transport mediator 4)
- msx1 (msh homeobox 1)
- shh (sonic hedgehog)
- slc17a6 (solute carrier family 17 member 6)
- edar (ectodysplasin A receptor)
- mmp20 (matrix metallopeptidase 20)
- pex1 (peroxisomal biogenesis factor 1)
- evc2 (Ellis van Creveld syndrome 2)
- edaradd (EDAR associated via death domain)
- lamb3 (laminin subunit beta 3)
- col1a1 (collagen, type I, alpha 1)
- fis1 (fission, mitochondrial 1)
- grin2b (glutamate receptor, ionotropic, N-methyl D-aspartate 2B)
- grin2c (glutamate receptor, ionotropic, N-methyl D-aspartate 2C)
- eda (ectodysplasin A)
- gli3 (GLI family zinc finger 3)
- tnf (tumor necrosis factor)
- ankrd11 (ankyrin repeat domain 11)
- hcn2 (hyperpolarization activated cyclic nucleotide gated potassium channel 2)
- hmgn2 (high mobility group nucleosomal binding domain 2)
- lef1 (lymphoid enhancer binding factor 1)
- kdf1 (keratinocyte differentiation factor 1)
- antxr1 (ANTXR cell adhesion molecule 1)

Disease: tooth disease
A mouth disease located in the teeth.
Identifier: DOID:1091
Synonyms: teeth disease; tooth diseases
Parent terms: is a mouth disease; is a Stomatognathic Diseases
Child terms with annotated genes: cerebellofaciodental syndrome (1); primary failure of tooth eruption (1); tooth resorption (2); dental fluorosis (4); teeth hard tissue disease (51); bruxism (1); Papillon-Lefevre disease (1); dentinogenesis imperfecta (1); dental pulp disease (8); Tooth Demineralization (8); Tooth Abnormalities (85)
